Organism: Homo sapiens
Source: ChIP-Atlas target genes
Method: ChIP-seq peaks within 1 kb of the transcription start site, averaged over public experiments; at most 1,000 genes are listed

Genes ranked by mean peak score (1000):
ARHGEF1, SPHK2, RPL18, SNAP29, PI4KA, SH2B1, CACYBP, PRPSAP1, CFDP1, UNKL, PCBP2, COX7A2, THOC1, STXBP3, SCYL3, MDC1, METTL18, FIRRM, TIMM10, XRRA1, SPCS2, KDM1A, PSMD14, RBM7, C11orf71,
TBPL1, ELL2, ARL14EP, PAXBP1, ZSCAN25, LRRC47, SKIC2, NELFE, RAB33B, TOE1, MUTYH, NKIRAS2, DNAJC7, RPS14, SNRPE, MTBP, MRPL13, POLR1H, PPP1R13L, EIF2S1, ATP6V1D, MRPS33, USP37, CNOT9, G2E3,
PFDN5, SEPSECS, MDM4, RGL2, COPS4, ZCCHC4, SYMPK, FOXA3, UQCC3, LBHD1, NRTN, RNF121, LOC100133315, ZSCAN26, PDE8A, UBXN6, MRPL12, TMEM168, SMARCA5, ZNF862, LZTS3, MYH9, ERCC1, NIP7, COG8,
RTBDN, MRPS28, EIF1AD, BANF1, BAZ1B, ATG101, UBE2Z, COG7, ZNF598, NDUFB2, TRMT2A, RANBP1, ZKSCAN5, LDHA, RPS3A, PRADC1, CCT7, PLEKHG4, RABGAP1, ZNF787, MVB12A, DHX8, NCBP3, NDUFB7, CCDC63,
WDR74, ALG14, SLBP, STUB1, RPS7, ZNF473, VRK3, SSRP1, SBDS, IFT70B, ZSCAN30, NECAP2, MRPS10, SLC35A1, UQCRC2, NOL7, POLR2J3, KANK3, MAPK1, PPIL2, BRIX1, ZKSCAN4, FEM1A, VIM, E2F6,
NUP107, POLR1G, NUP214, USP3, TSEN54, SPATC1L, CASKIN2, RABGEF1, ZNF3, ZNF142, BCS1L, BBS9, TENT5B, CDIPT, POLQ, SH3BGRL2, ZSCAN12, SMYD3, ZNF629, ZBED8L, UBE2I, RRP8, ILK, ZNF497, TTI1,
RPRD1B, SYS1, CIPC, UFD1, CDC45, UBR7, GON7, RREB1, ESCO1, PSMB7, HUS1, RBM25, NEK4, DBP, TFB2M, CNST, FGFR4, RAVER1, ADPRS, EGLN2, RPL10, MCIDAS, NEK2, TNPO2, AMMECR1L,
CCNF, PIGBOS1, PIGB, TRUB2, COQ4, RTL10, GNB1L, KLHL18, KIF9, STAT5A, RRN3, EEF1AKMT2, USP1, BAG6, PPM1D, HIKESHI, C17orf58, ZNF35, RNF32, ZNF16, ZNF575, FZD2, CAVIN1, VARS1, SHKBP1,
ABCD4, MECR, GTF2H4, TBX6, NUTM2E, LAPTM4B, BBLN, ZNF396, RNF115, POLR3C, MORC3, HNRNPF, GGNBP2, ZSCAN9, SMARCD1, IFI44L, BAX, ZKSCAN8, WDR75, C8orf88, HIBCH, YBX1, RINT1, PDE4C, IFT81,
TUFM, SLC27A4, SF3A3, CD2BP2, FIG4, AK9, TNPO3, YLPM1, ABTB2, GGA1, GAGE2C, GAGE2B, GAGE2A, TENT5A, NUP85, SLC35A5, ATG3, HAGH, FAHD1, ZNF197, WDR7, EIF3G, AHCYL2, NUDT5, CDC123,
ZKSCAN1, IKBIP, APAF1, RNFT1, PAGR1, ZNF768, RNF216, CNOT8, WIZ, TMED10, SLC35E2B, MEGF8, NCAM2, POLG, PRPF18, CCDC146, ACVR1C, ARK2N, ZNF408, THAP11, HEYL, ARHGAP1, ECPAS, SIRT4, EIF5A,
PDP1, THAP7, WNT1, ZNF280C, CCS, CCDC87, TES, BICD2, FAM156B, FAM156A, RPS20, LRRC59, RPS27L, EFR3A, FAM133B, SDHAF1, GPSM2, DPF2, WDR44, TOX4, RAB2B, NDUFS7, TBCCD1, PGBD2, NF2,
USP48, EHMT1, SPR, SLC44A1, MAN1A2, MAFG, MINDY2, KCNC3, TOP3B, MRPL20, CRY1, ATP5MC2, ZNF394, JAGN1, CALR, SH3GL1, SUPT7L, SLC4A1AP, ZNF251, ZNF501, SLC39A9, ERH, COPS9, MIDN, CKAP2,
SEC14L1, COPS7A, KLF5, ZNF425, ZNF398, ZDHHC14, JRK, RBM8A, ASF1B, AFDN, RAB10, SMARCD2, EIF3A, SP2, NCSTN, COPA, TSTD2, NCBP1, MTF1, PIH1D2, NKAPD1, GAPDH, ZBED5, UGGT1, RPS29,
POLR2G, ZSCAN21, MAP3K11, NR2C1, ZNF619, ZNF296, NMI, GEMIN7, RARA, AFG2B, GATM, TRAF6, RAG1, NLE1, ABRAXAS1, TTC5, RUFY3, MAPK7, GINM1, B9D1, ZYG11A, UBE3B, STAM2, MFSD12, TDRKH,
P2RX6, SEMA3B, DNAJC16, SHOC2, BBIP1, RNF19A, HNRNPH1, UNK, FMNL3, BCL10, COG1, INTS6L, DCAF12, STXBP2, DUSP12, POMT1, ZNF789, SEPTIN7, WDR83OS, WDR83, DTX2, THG1L, ZNF655, XTBD1, PRICKLE4,
MARS1, FRS3, ARHGAP9, VPS16, PCED1A, SLX9, ABCD3, HES6, PRAME, LZTR1, PEX12, SDF2L1, NPL, CCDC59, CDK12, ZPR1, UBE2L3, ASPSCR1, ZNF621, SUPT20H, LSR, VPS52, RPS18, DNAJB4, WDR27,
TXNL4B, DHX38, C6orf120, TCF25, COA1, GEMIN4, CAND1, HECTD2, FKBP5, AAR2, DECR2, TACC1, FAM177A1, RBKS, BABAM2, ZNF264, KIF1B, HYAL2, GTPBP3, SSBP1, GFM1, HSCB, CHEK2, SCN3B, ZNF572,
SCNM1, LYSMD1, LRWD1, ALKBH4, LRR1, ATP11A, TM9SF1, MCRS1, NADK, SMG7, MICAL1, HILPDA, ZKSCAN3, SLC27A1, DLX4, DENND2C, GNAI2, ZNF780A, FCHSD2, HEATR5B, GPATCH11, AFF1, TSLIG2, BPGM, OPLAH,
EIF5, DMAP1, TMEM101, SMIM11B, SMIM11, RBM48, PEX1, MPG, CYP2R1, HSPA1B, BMS1, ZNF48, TOMM22, MTERF1, CNOT12, YJU2, TMEM50A, RPL5, TBC1D22A, IFT46, MVK, ECE1, DNM2, TSG101, ATP2A1,
HARS2, HARS1, CLNS1A, AHDC1, AARS2, SLC35A4, APBB3, AP3S2, PDP2, PCGF3, BFAR, ZBTB45, MRPL27, EME1, SLC30A6, METTL8, DCAF17, SV2A, PARS2, PARL, XYLB, GPR160, TMEM267, NOP16, HIGD2A,
BORCS6, SLC35B4, RIMBP3B, NIBAN1, RPL36, API5, ZNF764, GPATCH4, RCL1, PACC1, ZNF23, TBP, PSMB1, NRSN2, UBE2A, POLN, LAMTOR5, INTS4, HAUS3, PPP4R4, HSPA1L, HSPA1A, STAT6, SNX1, EXOSC6,
MRPL53, CDH22, IFT56, NME1-NME2, NME1, MFAP3, FAM114A2, POC1A, TFPT, PRPF31, MFAP1, DYNC2I2, ZNF561, RELL2, HDAC3, AAAS, RBM12B, KRIT1, ANKIB1, ELAC2, PLAG1, CHCHD7, TUBGCP5, STK32C, PUS10,
PEX13, LRRC27, SLC10A4, SEM1, MYL12A, LOC102724560, CBS, TPK1, NME2, NDUFS3, LRCH4, KBTBD4, FBXO24, YTHDF2, TEDC2, FAM220A, POLR2C, EXOSC10, RBM15, PNPLA3, DDAH2, SPACA9, REXO4, KIF17, AK8,
GSK3B, ELP1, ABITRAM, SMIM12, SAMD8, HDAC1, SKIC8, LRIG2, NR1H3, ACP2, PMVK, ZFP90, ISY1-RAB43, ISY1, DNAJB12, ZSWIM1, GOLGA3, UCHL5, SNRNP35, RO60, MRPL40, HIRA, DDX18, RPL11, EVI5L,
DGCR6L, CANX, ZNF74, MED15, MZF1, AURKAIP1, SLX1B, SLX1A, PPIC, CFAP20, BOLA2B, BOLA2, SLC25A38, FNTB, PDLIM7, NAP1L1, TBC1D12, ICAM1, DDX46, MDP1, USP39, PAFAH2, C2orf68, NOL8, CENPP,
WDR46, PFDN6, DHPS, ZNF280A, H2BC11, H2AC11, ZMAT5, UQCR10, C15orf40, SLC9A8, COASY, WDR24, SLC25A1, TRIM52, INO80, ROBO3, ERO1B, NR4A1, LMAN2, DLK2, SDHB, PAIP2, RBBP5, ZNF202, MBTPS2,
ACTR6, PHF19, MARCHF5, M6PR, KLRG1, CPEB3, CIC, ACHE, SCAMP3, ITCH, TXLNG, CRKL, STX10, IER2, SEPTIN2, LRPPRC, HDLBP, TTC31, MXRA8, CCDC142, ZNF250, SF3B5, SETX, REEP6, PCSK4,
LEO1, DNM3, SACK1D, SLC35E2A, ZNF165, ZDHHC6, VTI1A, ZNF148, RAC3, PANK2, CLASP1, PSMC5, FTSJ3, SNX24, SLC25A42, PRKD3, PRDX1, MSTO1, CERS4, VIPR1, RHPN2, PSMD5, TMEM18, GBA1, DDX41,
PIGO, PCNP, ASAP3, CDC5L, TARBP2, STOML2, SCAP, MAP3K12, MAP2K7, ZNF711, SATL1, INKA2, TMEM248, ZNF92, ZNF391, PREP, DCTN4, SREK1, OSBPL7, MYL9, ILKAP, NDUFB3, MED20, HYCC2, BYSL,
PLCG2, LIN37, MAF1, BRAF, RBM34, POU3F2, PLEC, MRPL33, MCRIP1, FAM24B, BET1, SEC24C, PIGM, PGBD1, APBA3, HDAC8, SRCAP, PITX1, LOC730183, COX5B, BIVM, ZSCAN2, CALR3, C19orf44, MTA2,
MRPL54, CHMP4B, ICAM4, SDR42E1, RPS26, E2F2, CSTF2T, PELI1, MRPS18C, HELQ, CUX1, MRPL42, FUNDC2, METTL1, EEF1AKMT3, SEPTIN1, RNF224, NMNAT1, LZIC, TCP1, SESN2, MRPL18, ANAPC15, IFT70A, PTK2,
ERBB3, KIF20A, GIPC1, BRD8, THOC5, INO80B, HNRNPH3, CLN3, TUT1, SGTA, RUVBL2, IL10RB, GYS1, UNC79, PARD6A, BTBD7, ACD, ZNF140, USF1, PSMG1, TXNDC9, TMEM38A, SMIM7, MDK, TAB1,
SRSF7, RAB14, GSN, ZCCHC24, USP47, PPP1R2, DCTD, ZC3H10, ZBTB26, HIF1AN, CUEDC2, FZD7, RNF41, CCAR2, PMPCB, TMED4, SRRT, SNRPD1, ELAVL3, TRIM45, PAIP2B, KAT6A, TSLIG1, RBBP4, CEP120,
RNF217, LTBP2, C12orf57, TOR1AIP1, RABL2A, H4C11, ST7L, CD58, CAPZA1, SLIRP, S100A13, CHTOP, ALKBH1, PCNX3, MAP3K1, CBX2, TRIM46, TP53I3, PPL, PGF, KRTCAP2, CAMLG, BCAR3, BCL2L11, ATF7-NPFF,
ATF7, TMCO1, SPHK1, SLC71A2, AP2B1, PYCR3, ZNF221, ZMYM2, TPD52L2, BRK1, ASB8, TPM4, PRPF40A, GABPA, ATP5PF, ARL6IP6, SLC4A11, NRARP, C10orf88, SNX33, ERAL1, IFTAP, ACAP2, TTI2, PHF12,
RRS1, ERCC6, RTL8C, FNBP1, TCF4, RPL36A-HNRNPH2, RPL36A, RPL35, BTK, BOLA2-SMG1P6, ATP5F1E, ARPC5L, UTP3, SLC25A6, DOCK9, CUL7, PAK4, ADGRL1, RPL32, RAB29, ZNF599, TRIP4, PPP5C, LAS1L, DENR,
TRAPPC4, RPS25, RBM45, ABCC4, ZSWIM3, PRPF6, POMZP3, ACOT8, TARDBP, CRK, CASC3, LOXL3, GPR37, FBXL19, DOK1, CCNI, GIPC3, IQSEC1, COX6B2, RRP15, BCDIN3D, TRA2A, LOC390877, GTF2F1, ZRANB2,
RRAD, PRRG2, NOSIP, DUSP10, TXNDC17, TKFC, KIAA0753, KANK1, GLCCI1, DDB1, ZMPSTE24, FAHD2A, ZBTB44, MRPL1, TOMM6, SAAL1, ERCC4, RABEP2, H4C12, CNTROB, CCNB2, UQCRQ, RPL37A, RPL27, NUF2,
MICU1, GDF9, AJUBA, PPP2R5A, TRAPPC9, TPR, SRSF6, ODR4, POFUT4, CYTH2, TRIP11, PGAM1, FUS, FCHO2, ADRM1, TBC1D8, DRC8, TP53BP2, H1-2, TPRKB, PTGER3, EIF3F, USP46, MRPL38, NXT2

Factor: ZNF830 (zinc finger protein 830)
